# regulation of synaptic membrane adhesion

Organism: Gallus gallus
Source: Gene Ontology annotations
Aspect: biological process
Evidence codes: IEA electronic annotation

Any process that modulates the frequency, rate or extent of adhesion between pre- and post-synaptic membranes.

Genes annotated directly (1):
- MDGA1 (MAM domain containing glycosylphosphatidylinositol anchor 1): involved in, IEA

Identifier: GO:0099179
Synonyms: regulation of synapse adhesion between pre- and post-synapse
Parent terms: is a regulation of cell-cell adhesion; is a regulation of synapse organization
Regulates: regulates synaptic membrane adhesion
